Gene set: KASUMI1_HAEMATOPOIETIC_AND_LYMPHOID_TISSUE
Species: Homo sapiens
Database: Harmonizome dataset CCLE Cell Line Proteomics
Description: Acute Myeloid Leukemia cell line (Cancer Cell Line Encyclopedia)
Link: https://depmap.org/portal/cell_line/KASUMI1_HAEMATOPOIETIC_AND_LYMPHOID_TISSUE
Set type: cell line
Association: gene-cell line associations by differential expression of genes across cell lines
Measurement: protein expression by mass spectrometry

Genes (317):
SLC12A7 RBM23 APOBEC3A MIGA1 FAM177A1 ZC3H10 TFR2 TBC1D8B EPB41L4B CEACAM6 FABP4 CST3 PCDH7 MOCS1 MRPL46 FCHSD1 NFYC GNB3 CPEB4 GPC1 LRRC57 NXT2 RBMX MRPL16 TTC3
ARFGAP3 SUOX REXO1 PCSK9 FHL2 DDX3Y NES SRP19 CCN1 GALNT10 MAP4 TM2D3 EPS8L2 CDCA2 MINDY1 INO80C SLC43A3 DLD RNF41 NUFIP1 ANKRD26 SPTLC1 NFKBIL1 ARL6IP6 NHEJ1
CHN1 ECE1 SETD5 KHDC4 TEAD2 C5orf15 POLR2D SNAP25 VDAC2 PALS1 PGAP6 EIF5A ITIH4 AK1 PPFIBP1 MED30 CARMIL1 PPIH HLA-DMB SORBS1 MPHOSPH6 LPP S100A14 BPNT1 NEFM
EIF6 AGPS CDT1 RANGRF FBXL19 MZT2A RETREG3 CLSTN3 SURF4 EBNA1BP2 EIF5A2 TMED10 LYZ TPP1 NXN TRIM8 NRDC TGFBI ARLN ADCY9 BRK1 HLA-B C1orf226 RTKN CTTNBP2NL
H2AC18 HMGB1 ADIRF ZFAND6 ABRACL PLEC HNRNPC FSTL1 DARS2 HNRNPL ZNF185 ZER1 NOVA1 SCN11A KLF12 LNX2 MRPL49 STEAP1 PANX1 STRN4 FTSJ3 SLC25A35 HRAS KRR1 PHKA1
LYPD3 UPRT VWA8 TMEM230 OGFOD2 RAB3IP DPYSL2 RIDA CSRP2 COG7 CPA4 PPP2R5A NFIA TRIOBP SUGT1 CP HEXIM1 H1-2 BORCS6 MED1 NDUFC1 DPH6 TFDP1 DPEP1 PNKD
NCOA6 SEZ6L2 CPD SCARB1 MORC2 GTF3C1 PRKAG1 CSTF2 NDRG3 ARL4C TRAPPC1 SERPINB2 WDR1 TMEM259 PALM3 ALDH1B1 BTN3A3 KLHL22 TRABD DYNLL1 DDX59 CADM4 STUB1 GCHFR RPL27
PDE6D CLUH PBDC1 TRAF7 KIF5A CSNK2A1 SYAP1 ARL6IP5 APOH RPS3 ACOT8 SUMO1 RYBP SEC23B PNPLA4 WLS H1-5 CEP170B INTS1 RALGPS2 JAGN1 MTHFD1L NCS1 WDHD1 UTP15
CERS2 HLA-E TAF9 DSE GATAD2A PRKCZ CPSF7 TIMM44 ASF1B EIF2S1 TAPBP XRCC4 KDF1 RAB11A GTF2H5 IRGQ GABPB1 GRN CXADR CKAP4 RANBP10 PALM2AKAP2 NHERF2 C6orf132 COPS6
STAG2 IFT54 TOPORS CHP1 CUL4B RBMS2 PPP4R2 HBS1L TSR3 ZNF496 EEF1D CDC42SE1 CASP3 HLA-DRB3 MAPK3 RSF1 CCDC167 FAM162A ZDHHC13 HAUS2 FOXK2 CALD1 CAPN5 TOM1L1 LSM12
TFAP2A RHOT2 DHX38 RALA PLD3 TAB2 NCKAP1 FUCA2 CDCA3 FAM76A ZNF3 C1R FNBP1L BCL2L12 NCK1 RAB5C FAM89B LARP1B UGT8 MARCHF7 SP100 TMEM11 SET TPD52 INTS13
KRT79 CDH1 TRAK2 ALKBH7 BST2 TJAP1 LRCH4 MARCKS WDR4 LAMC2 KRT76 PGAP1 GPX3 PDHA1 CHMP5 SLC7A6OS PPP1R11 SIVA1 ZDHHC2 NAB1 OSBP2 SLC38A10 CEP68 RPL13A ZNF451
A2M PYCR2 LAMC1 PRPF3 GOLGA4 SDC2 MMADHC DNAJA3 INIP RPAP3 PDIA6 PPP1R16A LGALS1 EPHB2 GLRX5 NENF SELENOK
